# articulation disorder

Organism: Homo sapiens
Source: Harmonizome dataset DISEASES Text-mining Gene-Disease Association Evidence Scores
Set type: disease
Association: gene-disease associations from automated text-mining of biomedical literature
Measurement: association by text-mining

A speech disorder that involves mispronouncing speech sounds by omitting, distorting, substituting, or adding sounds which can make speech difficult to understand. (Human Disease Ontology, DOID_4186)

Genes (13):
- ZNF280D (zinc finger protein 280D)
- ELP4 (elongator acetyltransferase complex subunit 4)
- EPGN (epithelial mitogen)
- SMCP (sperm mitochondria associated cysteine rich protein)
- KIAA0319 (KIAA0319)
- DNAAF4 (dynein axonemal assembly factor 4)
- TCF12 (transcription factor 12)
- ROBO1 (roundabout guidance receptor 1)
- CNTNAP2 (contactin associated protein 2)
- ITPA (inosine triphosphatase)
- TBX1 (T-box transcription factor 1)
- FOXP2 (forkhead box P2)
- PHGDH (phosphoglycerate dehydrogenase)
